Gene set: CG8064
Species: Drosophila melanogaster
Database: FlyEnrichr library KEGG 2019
Set type: genes taking part in a curated pathway

Genes (66):
18SrRNA:CR45838, 5.8SrRNA:CR45839, 5.8SrRNA:CR45842, 5.8SrRNA:CR45852, 5SrRNA:CR33370, 5SrRNA:CR33372, 5SrRNA:CR33373, 5SrRNA:CR33374, 5SrRNA:CR33375, 5SrRNA:CR33376, 5SrRNA:CR33377, 5SrRNA:CR33378, 5SrRNA:CR33379, 5SrRNA:CR33380, 5SrRNA:CR33381, 5SrRNA:CR33382, 5SrRNA:CR33383, 5SrRNA:CR33384, 5SrRNA:CR33385, 5SrRNA:CR33386, 5SrRNA:CR33387, 5SrRNA:CR33388, 5SrRNA:CR33389, 5SrRNA:CR33405, 5SrRNA:CR33406,
5SrRNA:CR33407, 5SrRNA:CR33408, 5SrRNA:CR33409, 5SrRNA:CR33410, 5SrRNA:CR33411, 5SrRNA:CR33412, 5SrRNA:CR33413, 5SrRNA:CR33414, 5SrRNA:CR33415, 5SrRNA:CR33417, 5SrRNA:CR33418, 5SrRNA:CR33419, 5SrRNA:CR33420, 5SrRNA:CR33421, 5SrRNA:CR33422, 5SrRNA:CR33423, 5SrRNA:CR33424, 5SrRNA:CR33425, 5SrRNA:CR33426, 5SrRNA:CR33434, 5SrRNA:CR33435, 5SrRNA:CR33437, CG10214, CG10909, CG12877,
CG2972, CG4866, CG7246, drosha, eIF6, hoip, l(2)05287, mt:lrRNA, Nmd3, Nop60B, Pop1, Pop4, prage, Rpp30, Sbds, Ste12DOR
